Organism: Homo sapiens
Source: Harmonizome dataset GO Biological Process Annotations 2025
Set type: biological process
Association: gene-biological process associations from curated gene annotations
Measurement: association by literature curation

Genes (77):
- AACS (acetoacetyl-CoA synthetase)
- ABCG1 (ATP binding cassette subfamily G member 1)
- ACHE (acetylcholinesterase (Yt blood group))
- ACSL4 (acyl-CoA synthetase long chain family member 4)
- ADAM8 (ADAM metallopeptidase domain 8)
- ADAM9 (ADAM metallopeptidase domain 9)
- ANG (angiogenin)
- ANKRD1 (ankyrin repeat domain 1)
- APBB1 (amyloid beta precursor protein binding family B member 1)
- APBB3 (amyloid beta precursor protein binding family B member 3)
- ARF6 (ARF GTPase 6)
- ATP13A2 (ATPase cation transporting 13A2)
- BAD (BCL2 associated agonist of cell death)
- BLK (BLK proto-oncogene, Src family tyrosine kinase)
- BMP6 (bone morphogenetic protein 6)
- BSG (basigin (Ok blood group))
- C1QTNF3 (C1q and TNF related 3)
- CAPN10 (calpain 10)
- CD2AP (CD2 associated protein)
- CD33 (CD33 molecule)
- DNM1L (dynamin 1L)
- DOC2B (double C2 domain beta)
- EXPH5 (exophilin 5)
- F2RL1 (F2R like trypsin receptor 1)
- FFAR1 (free fatty acid receptor 1)
- FGA (fibrinogen alpha chain)
- FGB (fibrinogen beta chain)
- FGG (fibrinogen gamma chain)
- FRMD4A (FERM domain containing 4A)
- GHRL (ghrelin and obestatin prepropeptide)
- GOLPH3 (golgi phosphoprotein 3)
- GOLPH3L (golgi phosphoprotein 3 like)
- GPER1 (G protein-coupled estrogen receptor 1)
- GRID1 (glutamate ionotropic receptor delta type subunit 1)
- HCAR2 (hydroxycarboxylic acid receptor 2)
- IER3IP1 (immediate early response 3 interacting protein 1)
- IGF1 (insulin like growth factor 1)
- IL1A (interleukin 1 alpha)
- INS (insulin)
- IRS2 (insulin receptor substrate 2)
- ISL1 (ISL LIM homeobox 1)
- LRRC8A (leucine rich repeat containing 8 VRAC subunit A)
- MAP4K2 (mitogen-activated protein kinase kinase kinase kinase 2)
- MCU (mitochondrial calcium uniporter)
- MYH10 (myosin heavy chain 10)
- MYO18A (myosin XVIIIA)
- MYOM1 (myomesin 1)
- MYRIP (myosin VIIA and Rab interacting protein)
- NLGN2 (neuroligin 2)
- NNAT (neuronatin)
- OR51E2 (olfactory receptor family 51 subfamily E member 2)
- PDHX (pyruvate dehydrogenase complex component X)
- PLA2G1B (phospholipase A2 group IB)
- PPARG (peroxisome proliferator activated receptor gamma)
- PPIA (peptidylprolyl isomerase A)
- PPID (peptidylprolyl isomerase D)
- PRKCA (protein kinase C alpha)
- PSMD9 (proteasome 26S subunit, non-ATPase 9)
- PTPN23 (protein tyrosine phosphatase non-receptor type 23)
- RBP4 (retinol binding protein 4)
- SIRT6 (sirtuin 6)
- SLC30A8 (solute carrier family 30 member 8)
- SOX4 (SRY-box transcription factor 4)
- SYTL4 (synaptotagmin like 4)
- TCF7L2 (transcription factor 7 like 2)
- TGFB1 (transforming growth factor beta 1)
- TGFB2 (transforming growth factor beta 2)
- TGFB3 (transforming growth factor beta 3)
- TLR2 (toll like receptor 2)
- TLR4 (toll like receptor 4)
- TM7SF3 (transmembrane 7 superfamily member 3)
- TMED10 (transmembrane p24 trafficking protein 10)
- TREM2 (triggering receptor expressed on myeloid cells 2)
- TRH (thyrotropin releasing hormone)
- TTR (transthyretin)
- UNC13B (unc-13 homolog B)
- WLS (Wnt ligand secretion mediator)

Set: positive regulation of protein secretion
Any process that activates or increases the frequency, rate or extent of the controlled release of a protein from a cell. (Gene Ontology, GO_0050714)
Link: http://amigo.geneontology.org/amigo/term/GO:0050714
